Organism: Homo sapiens
Source: Harmonizome dataset GeneSigDB Published Gene Signatures
Set type: PubMedID
Association: gene-PubMedID associations by PubMedID of publication reporting gene signature
Measurement: association by data aggregation

Genes (77):
OR2C1, NLRC4, HFE, PDE4DIP, GPC5, ZNF429, SLC35G6, COL4A6, FCRL2, GRAP, TLL1, PPP1R1A, NUP188, UBR5, FN1, LGALS2, FGF22, MYH13, HERC6, XPNPEP2, LINC00474, RNF125, ADCY2, CYP2A7, TMPRSS6,
ENPP6, TASL, KEL, ADAD2, SLC2A10, SEMA6A, XIRP2, ADGRE3, KCNJ9, MED18, ARHGAP26, GPNMB, BHMT, TUSC3, PITPNM3, KRT38, B3GALNT1, AADAC, DDIT3, EYA2, MADCAM1, TEP1, TPMT, KRT31, SULF1,
HSPB3, BTG4, CERS6, TOR3A, TNFSF15, TPO, LMO1, MAGEB18, COL3A1, CD1C, POU1F1, LHX9, EXD1, LOXHD1, ABCG1, USP2, SLC22A3, PLA2G2A, PIWIL1, GTF2A1, AFF2, CALN1, NAP1L3, SLIT1, KCNIP4,
KCNE1, MUC7

Gene set: 20388125-TableS2
Study: PMID:20388125
Link: http://genesigdb.org/genesigdb/signaturedetail.jsp?signatureId=20388125-TableS2
